# c4bp

Organism: Homo sapiens
Source: Harmonizome dataset GeneRIF Biological Term Annotations
Set type: biological term
Association: gene-biological term associations from literature-supported statements describing functions of genes
Measurement: association by literature curation

Genes (15):
PROS1 ITGB2 C4BPB C4B C3 CFH SERPING1 PLG IAPP C4BPA CD40LG CD40 FN1 CFI CRP
